ZNF620 (zinc finger protein 620)
Homo sapiens, ChEA3 tissue library, heart

Content: genes co-expressed with the factor in samples of this tissue

Co-expressed genes (300):
AMD1P4, SLC67A2, AL354828.1, BEND4, RABL2A, MUC4, TNPO1P1, TMEM232, SLC25A18P1, TPTE, ATXN3L, VNN3P, CDK20, SLC9B2, RP5-1000K24.2, ZNF575, DYNC1LI1, MOB4, ARMC10, ZNF738, IGSF9, PBLD, GINS4, RP9P, HERC2P4,
ARFRP1, TEX9, PARP2, HPN, IGHG1, RILPL2, TFCP2, CLN3, KLHL8, CYTIP, MTERF4, TSLIG3C, FYRD1, C2CD5, AFAP1L2, SLC38A6, CLCC1, TMEM231, TUFT1, CDK10, SPG21, BUD23, TMUB2, SNAPC1, RAP1B,
MTMR3, RAF1, ZNF875, ATG10, TLR5, STK11, RAB3IP, ZNF24, MRPS7, PIGL, SUPT16H, CLDN11, ASNS, RPS3A, AKNA, ARPC5, PLEK, HBB, SNRNP70, RBM38, NFX1, SORL1, CTC1, KPNA5, SMG1,
VEGFA, PABPC1, HNRNPUL2-BSCL2, SLMAP, SOD2, RPLP0P2, FCGR2A, SLC2A1, NES, BICC1, NEDD4, RP11-561N12.8, RP11-382N13.4, RP11-746P2.5, RPS3AP35, RP11-811I15.1, RP11-689E3.2, SLC9A3P2, RP11-489M13.3, AC092646.1, RP11-303G3.9, CTD-2537L20.1, RP1-81D8.5, PCNPP4, MTND1P34,
RP11-753E22.3, GJA10, AC105443.2, RP11-293G6__B.8, RP11-286B5.1, RP11-351E7.2, RP11-241I20.1, RP11-346C16.6, RP11-475D10.5, KB-226F1.5, OR5P4P, RPS17P11, CTB-23I7.1, MTND6P25, RP11-51E20.1, IL9, RP11-88L20.1, RP11-191H23.1, PDCL2P1, RP11-39H3.1, LUZP4P1, RP1-125I3.4, AC018865.11, MRPS6P4, KRT8P27,
RAC1P7, RP3-422G23.4, MTND4P34, RP11-320N7.1, RP11-478L17.1, CYCSP8, CTA-326K9.1, SIGLEC30P, UBE2Q2P9, RP11-306K13.1, CRISP1, RP11-138C24.2, RP11-9M16.3, RP11-69M1.1, AC093166.4, RP11-136I13.2, RP11-215C7.3, RP11-500M10.1, ADAD1P2, RP11-1059L18.1, OR6D1P, MTHFD2P2, RP11-313I2.5, AC000362.1, RP11-846F4.10,
AC007326.12, RP3-340H11.2, GTF2IP2, RP11-277J24.1, PHF5AP1, RPS24P14, EIF5P2, CTD-2335O3.2, RP11-397K18.1, APOBEC3AP1, TCEA1P1, RP4-551E13.2, RP11-427E4.1, RP11-185O21.1, OR52E5, CTB-179I1.3, TRIM77, RP11-178L8.1, RP11-169I9.2, RP11-463C14.1, CTB-113I20.1, RP11-580P21.1, MAGEB16, H2AZP6, RP3-435K13.1,
RPA2P1, RP11-529O20.2, RP11-366M4.14, RP11-115M14.1, HSPA8P17, COX6CP15, SFR1P2, AC023449.2, OR56A4, AC100821.1, PLEKHG7, AL591704.7, RP11-111A24.2, CTD-2267D19.7, AC114755.5, OR9K1P, RP11-467P22.5, AC103563.2, PGBD4P4, AC012306.2, OR2AI1P, OR8G3, AC010975.2, RP11-642E20.3, NDUFB11P1,
AC079987.2, RP11-639F1.3, RP6-43L17.2, RP1-215K18.4, DUTP4, PRPS1P1, GPR143YP, RP6-14C6.3, OR10G5P, UBE2Q2P4Y, UBE2Q2P5Y, RP11-697G4.4, DCAF13P2, DEFB131A, RP11-87N24.1, OR5AM1P, AC013410.2, RP11-313I2.13, RP11-496B10.1, RP11-688D15.2, RP11-2G1.3, AC093162.3, RP11-79J24.1, SNRPCP6, RP11-332E19.1,
RP11-895M11.2, MTCO1P54, ZKSCAN7P1, RP11-313C15.2, RP11-467I20.4, PIGFP3, HSPD1P21, ST6GALNAC2P1, GNG10P1, LL22NC03-30E12.13, RP11-335E8.1, AC007204.3, RP11-97F8.1, RP4-753D5.3, GPN3P1, PIGUP1, COX6CP7, AP000936.5, KRT125P, RP11-1079K10.1, DASS-312M4.10, AC062016.3, RP11-70K10.2, RP11-690D19.4, RPL26P31,
RP5-1106H14.1, LIN28AP2, RP11-52M17.1, AC103563.7, RP11-2L13.1, MRPL50P1, RP11-457P14.6, MED28P2, EIF4A1P13, MTND5P40, OR5AC4P, OR6C7P, BRD9P1, CTC-461H2.3, KRTAP4-4, OR5M5P, RP11-135M8__A.1, RP1-93L7.4, DAMA-236L13.19, RP3-363L9.1, RP11-274E7.1, RP11-395I6.1, RP11-693I21.1, NMNAT1P4, RP4-799G3.2,
DEFB135, GTF3AP6, OR1M1, RP11-417D4.1, RP11-831F12.4, OR52X1P, RP11-813B8.2, RCC2P3, OR7E97P, RP11-489M13.2, AC010525.5, RPL5P2, AC144838.2, OR7E1P, RPS3AP52, RP11-45D17.1, UGT1A13P, IFNA2, XXBAC-BPG16N22.5, RP11-373A6.1, AC006366.3, AK4P5, OR8H2, RP11-416K24.1, RP11-626I20.2
